# Regulation of Activated T Cell Proliferation (GO:0046006)

Organism: Homo sapiens
Source: Enrichr library GO Biological Process 2026
Set type: genes annotated to a Gene Ontology biological process
Resource: http://www.geneontology.org/

Genes (34):
FADD, HHLA2, CD24, IGF1, PYCARD, CD274, FOXP3, IL2, BTN2A2, IDO1, IL12B, ICOSLG, IGF2, IGFBP2, PDCD1LG2, LGALS9, PPP3CA, PRNP, IL2RA, AGER, HMGB1, IL18, PRKAR1A, RC3H1, TNFSF9,
CLC, TMIGD2, SCRIB, IL23A, LILRB4, CRTAM, IL23R, IL12RB1, RIPK3
